# 500 genes down-regulated by SARS-CoV-2 in human H1299 cells at 36h from GSE148729

Organism: Homo sapiens
Source: Enrichr library COVID-19 Related Gene Sets 2021
Set type: gene sets from coronavirus studies: infection signatures, host interactors and screen hits
Resource: https://maayanlab.cloud/covid19/

Genes (488):
ABCA5 ABHD14A-ACY1 ABL2 ADARB1 ADAT3 AGO2 AGO3 AHNAK2 AK7 AKAP11 AKAP9 ALDOC ALG10B ALG6 ALKBH3 ANKIB1 ANKRD36C ANKZF1 APBB2 ARHGAP32 ARL17A ARL4C ARRDC3 ATAD3C ATM
ATP2B1 ATRX ATXN3L B3GALT1 B3GNT4 B4GALNT1 B4GALT6 BANP BIRC6 BMP1 BRCA1 BRWD3 CACNA1A CAMTA2 CAPRIN2 CARD8 CARD9 CATSPERQ CCDC14 CCDC144A CCDC57 CCNL1 CCNL2 CD226 CDCP1
CDK10 CDK6 CDKN1A CEP290 CEP295 CFD CHIC1 CHKB CHORDC1 CHST11 CLCN6 CLDN15 CLIP3 CLIP4 CNOT4 CPM CPNE7 CPT1B CRYGS CSAD CSAG2 CSMD2 CTBS CTTNBP2NL CTXN1
DCAF10 DCBLD2 DCHS2 DDX19A DENND6B DGKD DGKH DLGAP4 DLK2 DMPK DMTF1 DNAH8 DNAJC6 DNASE1 DNM1 DOCK5 DST EFCAB3 EFHC1 EGFL8 EIF3CL EIF4A2 ELMOD1 ELOVL7 EME2
ENO2 ENTPD4 EPS8L2 ERRFI1 ETNK1 F2RL1 FAM135A FAM219B FAM3C FBXL4 FBXO10 FGF5 FKBP15 FMNL2 FOXL2NB FOXN2 FSD1L GABBR1 GABRE GAGE2E GAMT GARIN5A GGA1 GNPTAB GOLGA4
GOLGA6L4 GOLGA8A GOLGA8B GPAT3 GPHRB GRAMD4 GREB1L GTF2H2C HACD4 HAPLN3 HBQ1 HCN3 HECTD2 HECTD4 HELB HMGA2 HOOK3 HOXB3 HOXB4 HOXB6 HSPA1A HSPA1B ICAM5 ICOSLG ID1
IER2 IER3 IFT88 INO80D INTS3 IPMK IRF9 IRS1 ITGA3 ITGA7 JMJD7-PLA2G4B JSRP1 KAT2B KCNAB1 KCNN4 KIAA1549L KIF27 KIFC2 KLF6 KLHL3 KMT2C KMT2D KNTC1 KRABD2 LAMA5
LAMB2 LCA5 LCORL LENG8 LIF LIG4 LIME1 LMLN LPCAT1 LPIN1 LPP LRGUK LRP1 LRRC14 LRRC37A2 LTBP4 LY6G5B LYPLA1 LYST MACF1 MAGED4B MAGT1 MAMDC4 MAN2C1 MANBA
MAP4K5 MAPK12 MAPK13 MAPK8IP3 MAPKBP1 MAST3 MCL1 MDN1 MICAL1 MIPOL1 MKNK2 MLH3 MMP16 MMP17 MNT MOB4 MORC3 MORC4 MOV10 MPV17L MROH6 MRPS30 MSH5 MXD1 MYBL1
MYH7B MZF1 NBEAL1 NBPF11 NBPF12 NCOA2 NDST2 NEDD8-MDP1 NF1 NFAT5 NHS NHSL1 NISCH NKTR NPAS2 NPAT NPHP3 NPIPA1 NPIPB3 NR4A2 NR6A1 NRBP2 OBSCN OGT OPHN1
OTUB2 PABPC1L PAN2 PARP14 PASK PAXBP1 PBX4 PCDH18 PCDHA5 PCDHAC2 PCDHB11 PCDHGA6 PCLO PCMTD1 PCMTD2 PCNX2 PCSK5 PCSK7 PCYOX1 PDE7A PDE8A PDLIM5 PHC3 PHF20L1 PHF6
PHLDA1 PIK3IP1 PILRB PKD1 PLAU PLEKHG4 PLEKHG5 PLK3 PLXNA1 PLXNA3 PNISR PNKP PNRC1 POC1B-GALNT4 POLR2J2 POLR2J3 POTEF POTEI PPAN-P2RY11 PPL PPP3CB PRAF2 PREPL PRICKLE4 PRKAA2
PRR5-ARHGAP8 PRRT1 PRSS53 PSAPL1 PTAR1 PTPRS PURB RAB43 RAD52 RALGDS RANBP2 RAPGEF6 RASEF RB1 RBL2 RBM41 RBM5 RC3H2 RCE1 RECQL4 REV3L RFFL RGL2 RHBDF2 RHD
RIF1 RIMKLB RIPK4 RNF125 RNF169 RNF170 RNF207 RNF213 RPAP1 RPS27 RPS6KA3 RSPH9 RTEL1 RUNX2 RWDD4 SACS SATB1 SBNO2 SCD SEC24B SEMA3C SFT2D1 SFT2D2 SFXN5 SGSM2
SH2B3 SHPRH SKIC3 SKIL SLC17A5 SLC25A37 SLC25A39 SLC2A13 SLC2A4RG SLC30A7 SLC36A4 SLC38A2 SLC44A5 SLC4A7 SLC5A3 SLC9A7 SLF2 SMAD3 SMARCA4 SMG1 SNTB2 SNX18 SOCS6 SORL1 SOX9
SPATC1L SPDYE16 SPDYE6 SPG7 SPPL2A SPRY4 SRCAP SRGAP2B SRPX SRRM5 SSH1 ST8SIA5 STARD4 STARD9 STAT2 STC1 STXBP1 STXBP4 SUCO SULT1A4 SULT1B1 SYCP2 SYNE2 SYNJ2 SYT11
TAOK1 TAOK3 TAPBP TBC1D32 TCP11L2 TEP1 THAP1 TIAM2 TMCC3 TMEM154 TMEM169 TMEM182 TMEM79 TNFRSF1A TNFRSF25 TNFRSF6B TNKS TNKS2 TP53TG3F TRAF3IP2 TRAPPC2 TRIP11 TRPM7 TTC14 TTC31
TTC6 TTLL3 TTN TUBB3 TUBGCP6 TYW5 UBA6 UBAP1L UGGT2 UGT8 UHRF2 UNC80 UPK3B USP34 VAMP1 VGF VMP1 VPS13A VPS13B VPS13C VPS13D VWA1 WDR27 WDR87 WLS
WWTR1 ZBTB20 ZBTB33 ZBTB7A ZCCHC4 ZDHHC8 ZFC3H1 ZFP36 ZFP36L1 ZGLP1 ZKSCAN1 ZMYM6 ZNF112 ZNF121 ZNF133 ZNF141 ZNF169 ZNF177 ZNF221 ZNF300 ZNF329 ZNF334 ZNF44 ZNF467 ZNF469
ZNF490 ZNF518B ZNF525 ZNF527 ZNF585B ZNF623 ZNF638 ZNF718 ZNF780B ZNF793 ZNG1C ZSCAN30 ZYX

Study: GSE148729
